Sphodromantis viridis: curated Gene Ontology annotations
Source: UniProt-GOA
Evidence codes: ISS sequence or structural similarity

extracellular region (cellular component, GO:0005576)
- P86671 (Periviscerokinin-2): located in, ISS
- P86670 (Periviscerokinin-1): located in, ISS
- P0DX39 (Mastoparan-S): located in, ISS
